GOCC_MICROTUBULE
Homo sapiens, MSigDB 2026.2.Hs, GO cellular component

microtubule

Exact source: GO:0005874

Members (375):
CLTC, RIBC1, CCSAP, ARL3, MAP1A, TBCB, KIF23, ATAT1, KIF27, FGF13, REEP1, BCL10, KIF11, KIF14, DLG1, TCP1, SPAST, RAB3D, BICD1, TPPP2, DCDC2C, CDK2AP2, TUBB6, ARHGAP18, CRHBP,
ENKD1, SAXO4, CFAP53, CHMP3, EFHC2, CAMSAP1, AKNAD1, KIF2A, CENPV, EFCAB6, PIERCE1, MX2, SLAIN2, KIF9, CCDC66, ARHGAP4, DPYSL2, SCTR, CFAP68, MTCL2, TPPP3, APC, KATNB1, CIMIP2B, KIF21A,
CAPN6, CHMP1B, TMEM214, CFAP52, TUBAL3, FHDC1, TPPP, DYNC2H1, CEP295, TUBA8, MNS1, MAP1B, CLTB, CFAP161, SHTN1, MAP7D2, TUBB8, KIF4A, REEP2, HAUS5, SIRT2, TPX2, MATCAP1, SPEF1, KIF5A,
CFAP206, SKA1, MID1, KIF21B, CFAP107, HAUS7, CALM3, CLIP3, TEKT2, KIF1B, SERP1, KIF16B, CEP57L1, KIF15, BOD1, KIFC1, DNM3, TUBE1, HID1, TPGS2, CALM2, CCDC57, NIN, KIF3C, CASP1,
KIF6, CLASP1, ARFGEF2, CLIP2, KIF12, CFAP126, CEP57, CHMP1A, DCTN1, TUBB4B, CHMP4A, CIMIP2A, SARM1, MX1, CCT2, DPP9, RADIL, DISC1, PRC1, TUBA3C, CIMIP2C, KCNAB2, SLC8A3, CHMP4C, MAP9,
CFAP100, SYBU, KIF20A, FAM161B, PSRC1, SKA3, AKNA, KIF18A, TUBB1, MEFV, RMDN2, CFAP20, TEKT4, TRIM54, DRC4, CFAP95, RAB11A, CNP, TEKTIP1, TEKT1, HAUS8, KIF5C, TUBB2A, KIF28P, CENPE,
MAP4, KIF22, SPAG5, TEKTL1, HAUS3, CAMSAP2, BAG2, CHMP5, CAMSAP3, KLHL21, ENKUR, CFAP45, CLIP4, TBCC, HAUS6, ZNF804A, TTL, KNTC1, HNRNPU, KIF2C, SYNJ1, HAUS1, EML4, TUBB8B, TUBA3D,
TUBA1B, REEP4, TUBGCP2, DYNLT3, DCDC2B, DCXR, ZWILCH, AURKB, MAP2K2, SNPH, NME7, KIF20B, KIF18B, GAS2L1, DCDC2, NICN1, CLMP, BCL2L11, MTCL1, MISP, CFAP210, HSPH1, POLB, DUSP21, RMDN3,
IFT70B, SPMIP9, DNM1, CHMP2B, MAP2K1, CEP162, NUSAP1, RMDN1, PACRG, CCT8, DVL1, CHMP4B, TUBB2B, CLTA, KIF17, NUMA1, TOGARAM1, DYRK1A, SPMIP8, TRIM63, BAIAP2, PDE4DIP, KIF19, MAPRE2, MAP3K11,
TUBG2, SAXO2, DYNC1H1, CYP2A6, CSNK1D, SPACA9, KIF2B, AURKA, TRPV4, HAUS4, KIF25, TUBA1A, CCT4, LRPPRC, NDRG1, KIFC2, CCT5, CDK5, TEKT5, DNM1L, CHMP4BP1, MAP10, MTCL3, EML3, NAV3,
BEX4, KATNAL1, ARL6, CFAP144, CCT3, DNM2, MT3, FAM161A, KIF1C, CDK5RAP2, TOGARAM2, MARK4, GRAMD2B, CHMP2A, KATNAL2, GAS2L2, CCT6A, CHMP6, SVIL, KIF3A, BCAS3, MAP1S, TUBB, TUBB4A, CCT7,
IQGAP1, DYNC1I2, ABRAXAS2, ZW10, SEPTIN9, MAPRE3, DYNC1LI1, SLAIN1, TUBA3E, WDR47, KIF1A, TUBD1, ARHGEF2, CYLD, EFHB, EIF3A, KLHL22, MTA1, TPT1, APC2, OPA1, TUBB3, DYNC2LI1, SELENOS, NCKAP5L,
HDAC6, CFAP276, CFAP77, SRPRB, KIF3B, CLIP1, SPAG8, SPMIP6, BBLN, CLASP2, MAP6D1, CDK5RAP3, ASPM, MID2, TPGS1, KIF13B, RIBC2, PIERCE2, KNSTRN, HAUS2, CFAP90, KIF5B, TACC3, MAPRE1, TUBGCP3,
SKA2, AURKC, EML1, TBCD, IFT70A, PYCARD, SPMIP11, LRRC49, MAP6, NCKAP5, TCP11L1, TBCE, BIRC5, CALM1, KIFAP3, PLK1, CSPP1, TRIM55, TUBG1, TUBA4A, GTSE1, FAM110A, PARP4, CKAP5, CIMAP1D,
KIF13A, REEP3, CHMP7, SAA1, MTUS2, FSD1, TEKT3, KIF24, SAXO1, TTLL1, SPMIP10, CDK1, IQGAP2, DST, TUBA1C, CUL3, EFHC1, PAFAH1B1, MACF1, TUBA4B, CFAP141, DYNLT1, MAPT, CFAP96, KIF7
